GO term: seminiferous tubule development
Species: Mus musculus
Database: Gene Ontology annotations
Description: The reproductive developmental process whose specific outcome is the progression of the seminiferous tubule over time, from its formation to the mature structure. Seminiferous tubules are ducts located in the testicles, and are the specific location of meiosis, and the subsequent creation of gametes, namely spermatozoa.
Identifier: GO:0072520
Parent terms: is a tube development; is a reproductive structure development; is a animal gross anatomical part developmental process; part of male gonad development
Aspect: biological process
Evidence codes: IEA electronic annotation; IGI genetic interaction; IMP mutant phenotype

Genes annotated directly (29):
- Adgrg1 (adhesion G protein-coupled receptor G1): involved in, IMP PMID:20981830
- Adrm1 (adhesion regulating molecule 1 26S proteasome ubiquitin receptor): involved in, IMP PMID:21048919
- Ar (androgen receptor): acts upstream of or within, IMP PMID:19574395; IGI with Rnase10 PMID:21084446
- Atrx (ATRX, chromatin remodeler): acts upstream of or within, IMP PMID:21427128
- Axdnd1 (axonemal dynein light chain domain containing 1): acts upstream of or within, IMP PMID:38997255
- Brip1 (BRCA1 interacting protein C-terminal helicase 1): acts upstream of or within, IMP PMID:26490168
- Ccno (cyclin O): acts upstream of or within, IMP (occurs in seminiferous tubule epithelium) PMID:30936178
- Dnaaf3 (dynein, axonemal assembly factor 3): acts upstream of or within, IMP PMID:39289782
- Fer (FER tyrosine kinase): involved in, IEA
- Gata4 (GATA binding protein 4): acts upstream of or within, IMP (results in development of mouse) PMID:21172404
- Gmnc (geminin coiled-coil domain containing): acts upstream of or within, IMP (occurs in seminiferous tubule epithelium) PMID:30936178
- Ing2 (inhibitor of growth family, member 2): involved in, IMP PMID:21124965
- Inhbb (inhibin beta-B): involved in, IEA
- Jmjd1c (jumonji domain containing 1C): acts upstream of or within, IMP PMID:24006281
- Kif18a (kinesin family member 18A): acts upstream of or within, IMP PMID:20981276
- Lhcgr (luteinizing hormone/choriogonadotropin receptor): acts upstream of or within, IMP (results in development of testis) PMID:11145748
- Mcidas (multiciliate differentiation and DNA synthesis associated cell cycle protein): acts upstream of or within, IMP (occurs in seminiferous tubule epithelium) PMID:30936178
- Odad3 (outer dynein arm docking complex subunit 3): acts upstream of or within, IMP PMID:38920681
- Rad21l (RAD21-like (S. pombe)): acts upstream of or within, IGI with Rec8 PMID:22711701
- Rec8 (REC8 meiotic recombination protein): acts upstream of or within, IGI with Rad21l PMID:22711701
- Rnase10 (ribonuclease, RNase A family, 10 (non-active)): acts upstream of or within, IGI with Ar PMID:21084446
- Scaper (S phase cyclin A-associated protein in the ER): acts upstream of or within, IMP PMID:32510560
- Smad4 (SMAD family member 4): acts upstream of or within, IMP PMID:24739304
- Spata2 (spermatogenesis associated 2): acts upstream of or within, IMP PMID:29025062
- Spink2 (serine peptidase inhibitor, Kazal type 2): acts upstream of or within, IMP PMID:21705336
- Tbc1d20 (TBC1 domain family, member 20): acts upstream of or within, IMP PMID:24239381
- Ubb (ubiquitin B): acts upstream of or within, IMP (results in development of seminiferous tubule) PMID:18070917
- Wdr48 (WD repeat domain 48): acts upstream of or within, IMP PMID:24001775
- Wt1 (WT1 transcription factor): acts upstream of or within, IMP PMID:16418481
